Organism: Homo sapiens
Source: Enrichr library Rummagene transcription factors
Set type: gene sets mined from supplementary tables of open-access papers
Resource: https://rummagene.com/

Genes (19):
OR4X2, AMELX, RNASE9, UPK3BL1, KRTAP12-2, OR4E2, DHRSX, KRTAP4-5, KRTAP4-3, KRTAP4-11, OR4C46, OTOL1, KRTAP12-3, KRTAP17-1, KRTAP4-1, PRSS21, AMELY, HOXB5, HRG

Set: PMC10290283-biol-2022-0622-sm3.pdf-21-HOXB1 HOXB1
Study: PMC10290283
